# PMC11119800__F3

Organism: Homo sapiens
Source: Harmonizome dataset PFOCR Pathway Figure Associations 2024
Set type: pathway
Association: protein-pathway associations extracted from figures in published literature
Measurement: association by literature curation

OGT contributes to the progression of NAFLD (Pathway Figure Optical Character Recognition, )

Genes (9):
SIRT3, PARP1, OGT, FOXO1, FAS, XBP1, FABP1, SIRT1, AIMP2

Study: PMC11119800
Link: https://pfocr.wikipathways.org/figures/PMC11119800__F3.html
